# SMC2

Organism: Homo sapiens
Source: miEAA, miRTarBase mature

microRNAs (25):
- hsa-miR-125a-5p
- hsa-miR-125b-5p
- hsa-miR-192-5p
- hsa-miR-215-5p
- hsa-miR-221-3p
- hsa-miR-222-3p
- hsa-miR-2681-3p
- hsa-miR-3117-5p
- hsa-miR-3620-3p
- hsa-miR-3682-3p
- hsa-miR-3685
- hsa-miR-374a-3p
- hsa-miR-383-5p
- hsa-miR-4319
- hsa-miR-4502
- hsa-miR-4729
- hsa-miR-4732-3p
- hsa-miR-4742-3p
- hsa-miR-4772-5p
- hsa-miR-483-3p
- hsa-miR-496
- hsa-miR-5690
- hsa-miR-6730-3p
- hsa-miR-6865-3p
- hsa-miR-96-3p
